myosin II head/neck binding
Xenopus tropicalis, Gene Ontology annotations

Binding to the head/neck region of a myosin II heavy chain.

Identifier: GO:0032034
Parent terms: is a myosin head/neck binding; is a myosin II heavy chain binding
Aspect: molecular function
Evidence codes: IBA biological aspect of ancestor

Genes annotated directly (1):
- limch1 (LIM and calponin homology domains 1): enables, IBA
